ONECUT1 (one cut homeobox 1)
Homo sapiens, ChEA3 tissue library, fibroblast

Content: genes co-expressed with the factor in samples of this tissue

Co-expressed genes (300):
PLP1, MOB3B, PMEL, TYR, MLANA, USP17L9P, OR11Q1P, CCL14, TDRD5, SYT9, EQTN, NR6A1, MMRN1, AIF1, TBX22, RP11-275A14.1, CHD7, ROPN1B, RP11-138C24.2, PCSK5, IGLV3-21, RP11-78F17.3, ENTREP1, WNK3, CUX2,
RP11-420K14.3, CH17-60O17.5, DCT, ESRP1, AC018641.7, TET1, RP11-119H12.3, SPP1, ACVR2B, GUCY2C, TAS2R62P, OR9G1, OR6X1, SERTM2, SOX10, SELE, TYRP1, LINGO2, BNIP3P22, CHST4, GXYLT1P3, RP11-520B13.8, NKAIN1, CDH19, LIN28B,
OCA2, CRTAC1, OR10K2, DGKK, IZUMO3, CCDC63, OR13H1, OR13K1P, C2CD4B, HLA-DPB2, STRBP, INPP5F, GABRP, C9orf72, LEMD1, UGT8, GOT1L1, SLC45A2, GRID2, TNFRSF4, PLAA, IGLV2-5, VWDE, POU2F1, CTNNA3,
RP11-810K23.9, SYNE2, PAK1, RP11-255H23.2, ADD2, GCNT2, MNDA, TENT5D, P2RY1, DAZ1, MS4A8, HLA-DRA, VN1R5, ICE2P2, OR10AD1, ZNF462, VN1R6P, SNX10, GABRB3, RP5-1155K23.4, KDM6A, WFDC6, TTC9, AC006022.4, SOX18,
IGLV1-47, RIPK4, HTR3A, EDAR, AC069513.1, MTND2P11, JARID2, AP000563.2, SMIM24, OS9, C19orf84, LRIT2, RNASE9, NANOGP8, DIPK1C, SMARCC1, TTC39A, CCND2, MTND4P34, HLA-DRB3, OR5H2, WASF5P, CBLN4, FAM169A, RP11-810K23.10,
THAP12P5, USP44, NIPA2P1, EFNA1, USP17L21, GPR139, USP17L16P, USP17L17, USP17L18, CACNG5, RUFY4, TRIM24, OR1G1, SALL4P2, RP11-1360M22.2, RP11-589F4.2, SLITRK2, RP11-810K23.6, BMP15, FDCSP, MAGEB16, PROM1, ANKRD26P2, CEACAM18, OFD1P11Y,
VN1R51P, ZNF285CP, TNP2, FOXD3, PTCD2P2, GOLGA6B, RP11-646J21.7, GLYATL3, UGT2B25P, HLA-DPA3, PROK2, RP11-68L18.2, CRYAA, OR5M8, OR4V1P, RP11-813N20.2, GCSHP1, OR4G1P, USP17L20, IGLL5, RP11-554D14.1, RP3-425C14.7, CH507-236L23.4, RP3-492P14.2, FAM90A5,
FAM90A14, VN1R9P, RAC1P8, OR1X5P, CYP11B2, RP13-977E11.1, OR6B2, SPPL2C, OR52M2P, BECN1P2, PRSS58, CT45A2, OR52E6, OR11H4, OR4A46P, TARS2P1, CTD-2343P13.1, C7orf33, OR4C9P, NKX6-3, RP11-638L3.2, OR10T2, AC092646.1, RP11-90K18.1, RP11-61D1.3,
RP4-555N2.4, CCDC166, RP11-127H13.1, RP11-775A1.2, TRIM43CP, RP1-272E8.2, MTCYBP20, TRIM49D2, RP11-983G14.5, RP11-983G14.2, IL22RA2, WBP1LP1, ANHX, GSTA7P, OR4D11, AC062016.3, AC016907.2, DUX4L25, OR4C14P, IFNWP18, IGHV3-42, OR9A1P, AC012075.1, IGKV1-37, OR4A18P,
IGHV3-57, CTD-2564P9.3, EIF2AP4, IGHEP1, TSPY10, OR6C74, OR13C8, FNBP1L, OR5L2, OR7E8P, CSHL1, KRTAP12-2, AC079776.6, DUX4L20, DUX4L22, DUX4L23, DUX4L24, CLDN25, AP001425.14, MGAT2P2, STATH, DUX4L16, SPATA31D2P, MAGEA7P, RP11-59E19.3,
AGGF1P4, RP11-60C6.3, RP11-266I3.9, FAM90A6P, IGHV1OR15-3, AC016908.1, KRTAP10-5, DSCR4, OR4K1, RP11-500M10.1, CLDN17, TC2N, OR4A43P, ECM1P2, OR7E25P, GTF2IP3, HM190170.1, RP11-368M16.10, IGSF21, KRTAP4-6, RP11-91K8.4, HSPD1P21, HES5, FAR2P2, RP11-498E11.2,
NXNP1, VN1R96P, OR2M5, CECR2, PGBP, FNDC3CP, RP11-402P6.15, RP11-81M19.1, HTR7, HMX2, CTC-344H19.6, RP11-232D9.2, GUCA2B, POM121L8P, JMJD1C, PROKR1, KDM1A, UGT2A3, RP11-321E2.8, SSU72L2, CLEC19A, MBP, RP11-314A15.2, RP11-14J7.7, GHC-602D8.2
